Organism: Candida albicans SC5314
Source: Gene Ontology annotations
Aspect: biological process
Evidence codes: IEA electronic annotation

Genes annotated directly (2):
- MPH1 (3'-5' DNA helicase): acts upstream of or within, IEA
- RAD51 (recombinase): acts upstream of or within, IEA

GO term: recombinational interstrand cross-link repair
Removal of a DNA interstrand crosslink (a covalent attachment of DNA bases on opposite strands of the DNA) and restoration of the DNA by a mechanism that involves the exchange, reciprocal or nonreciprocal, of genetic material between the broken DNA molecule and a homologous DNA region.
Identifier: GO:0036298
Synonyms: recombination-dependent interstrand cross-link repair
Parent terms: is a recombinational repair; is a interstrand cross-link repair
